# RNA stem-loop binding

Organism: Homo sapiens
Source: Gene Ontology annotations
Aspect: molecular function
Evidence codes: IBA biological aspect of ancestor; IDA direct assay; IEA electronic annotation; IMP mutant phenotype; ISS sequence or structural similarity

Binding to a stem-loop in an RNA molecule. An RNA stem-loop is a secondary RNA structure consisting of a double-stranded RNA (dsRNA) stem and a terminal loop.

Genes annotated directly (17):
- ARID5A (AT-rich interaction domain 5A): enables, IEA
- CPEB3 (cytoplasmic polyadenylation element binding protein 3): enables, ISS
- CSDE1 (cold shock domain containing E1): enables, IDA PMID:17947529
- DAZAP1 (DAZ associated protein 1): enables, IEA
- DDX3X (DEAD-box helicase 3 X-linked): enables, IDA PMID:22872150
- DDX56 (DEAD-box helicase 56): enables, IDA PMID:33109765
- DHX9 (DExH-box helicase 9): enables, IDA PMID:11096080; IDA PMID:16680162
- EIF4A3 (eukaryotic translation initiation factor 4A3): enables, IEA
- EPRS1 (glutamyl-prolyl-tRNA synthetase 1): enables, IDA PMID:15479637
- ERVK-6 (endogenous retrovirus group K member 6, envelope): enables, IDA PMID:11105755; IDA PMID:11581404; IBA
- FMR1 (fragile X messenger ribonucleoprotein 1): enables, IDA PMID:15805463; IDA PMID:19166269
- LARP6 (La ribonucleoprotein 6, translational regulator): enables, IDA PMID:20603131; IMP PMID:21746880
- METTL16 (methyltransferase 16, RNA N6-adenosine): enables, IDA PMID:28525753
- MYH10 (myosin heavy chain 10): enables, IDA PMID:20603131
- RC3H1 (ring finger and CCCH-type domains 1): enables, IDA PMID:25504471; ISS; IBA; IEA
- RC3H2 (ring finger and CCCH-type domains 2): enables, IDA PMID:26249698; IDA PMID:26489670; IBA; IEA
- ZC3H12A (zinc finger CCCH-type containing 12A): enables, ISS; IEA

Genes annotated directly: enables, IBA (7):
ERVK-10 ERVK-11 ERVK-18 ERVK-19 ERVK-25 ERVK-7 ERVK-8

Identifier: GO:0035613
Synonyms: RNA hairpin binding; RNA hairpin loop binding
Parent terms: is a RNA binding
